Organism: Homo sapiens
Source: Harmonizome dataset COSMIC Cell Line Gene CNV Profiles
Set type: cell line
Association: gene-cell line associations by copy number variation of gene across cell lines
Measurement: copy number variation by microarray

Low copy number (5):
LRRC37A4P LRRC37A3 LPAR6 ARL17A RB1

Gene set: CAL-148
disease: adenocarcinoma, breast (Cell Line Ontology, CLO_0002181)
